Relations of Homo sapiens CHMP5 in MSigDB transcription factor motif sets, through Pathway Commons

CHMP5 has its expression controlled by NRF1; PAX4; SP1; SPI1.